microRNA set: GO0086012 membrane depolarization involved in regulation of cardiac muscle cell action potential
Species: Mus musculus
Database: miEAA, miRWalk GO mature

microRNAs (8):
- mmu-miR-149-5p
- mmu-miR-15a-5p
- mmu-miR-17-5p
- mmu-miR-181a-5p
- mmu-miR-301b-3p
- mmu-miR-324-3p
- mmu-miR-425-5p
- mmu-miR-9-5p
